Organism: Homo sapiens
Source: DGIdb

Targets (9):
- TANC2 (tetratricopeptide repeat, ankyrin repeat and coiled-coil containing 2): PharmGKB
- KCNH2 (potassium voltage-gated channel subfamily H member 2): PharmGKB
- PICALM (phosphatidylinositol binding clathrin assembly protein): PharmGKB
- NUMA1 (nuclear mitotic apparatus protein 1): PharmGKB
- SLC2A4 (solute carrier family 2 member 4): NCI
- CACNA1C (calcium voltage-gated channel subunit alpha1 C): PharmGKB
- PRL (prolactin): NCI
- FGF2 (fibroblast growth factor 2): NCI
- LEP (leptin): NCI

Compound: CALCIUM CHANNEL BLOCKER
